Organism: Mus musculus
Source: miEAA, miRWalk GO mature

microRNAs (1):
mmu-miR-124-3p

microRNA set: GO0004090 carbonyl reductase nadph activity
